Brugada Syndrome
Homo sapiens, Harmonizome dataset DisGeNET Gene-Disease Associations

A heart conduction disease that is characterized by abnormal electrocardiogram (ECG) findings and an increased risk of sudden cardiac death. (Human Disease Ontology, DOID_0050451)

Link: https://www.disgenet.org/browser/0/1/0/C1142166
Set type: disease
Association: gene-disease associations curated from genetic association studies
Measurement: genetic association by data aggregation from genome-wide association and other genetic association studies

Genes (64):
- FGF14 (fibroblast growth factor 14)
- KCNE1 (potassium voltage-gated channel subfamily E regulatory subunit 1)
- RRAD (RRAD, Ras related glycolysis inhibitor and calcium channel regulator)
- SCN10A (sodium voltage-gated channel alpha subunit 10)
- KCNAB2 (potassium voltage-gated channel subfamily A regulatory beta subunit 2)
- HCN4 (hyperpolarization activated cyclic nucleotide gated potassium channel 4)
- EPHA3 (EPH receptor A3)
- KCNE3 (potassium voltage-gated channel subfamily E regulatory subunit 3)
- EGR3 (early growth response 3)
- MFAP1 (microfibril associated protein 1)
- ATN1 (atrophin 1)
- XIRP1 (xin actin binding repeat containing 1)
- RYR2 (ryanodine receptor 2)
- HGS (hepatocyte growth factor-regulated tyrosine kinase substrate)
- FGF12 (fibroblast growth factor 12)
- VCL (vinculin)
- TBX5 (T-box transcription factor 5)
- APRT (adenine phosphoribosyltransferase)
- CACNA1C (calcium voltage-gated channel subunit alpha1 C)
- ELOA (elongin A)
- SRSF5 (serine and arginine rich splicing factor 5)
- CALM2 (calmodulin 2)
- TRPM4 (transient receptor potential cation channel subfamily M member 4)
- SEMA3A (semaphorin 3A)
- KCNJ8 (potassium inwardly rectifying channel subfamily J member 8)
- ELOC (elongin C)
- SLMAP (sarcolemma associated protein)
- NR4A3 (nuclear receptor subfamily 4 group A member 3)
- BHLHE40 (basic helix-loop-helix family member e40)
- SCN1B (sodium voltage-gated channel beta subunit 1)
- KCNH2 (potassium voltage-gated channel subfamily H member 2)
- HARS1 (histidyl-tRNA synthetase 1)
- LRRC10 (leucine rich repeat containing 10)
- KCNE2 (potassium voltage-gated channel subfamily E regulatory subunit 2)
- ATXN2 (ataxin 2)
- KCND2 (potassium voltage-gated channel subfamily D member 2)
- FGF11 (fibroblast growth factor 11)
- GPD1L (glycerol-3-phosphate dehydrogenase 1 like)
- MYH7 (myosin heavy chain 7)
- SCN5A (sodium voltage-gated channel alpha subunit 5)
- RANGRF (RAN guanine nucleotide release factor)
- SCN2B (sodium voltage-gated channel beta subunit 2)
- ELOB (elongin B)
- ABCC9 (ATP binding cassette subfamily C member 9)
- PKP2 (plakophilin 2)
- KCND3 (potassium voltage-gated channel subfamily D member 3)
- ANK2 (ankyrin 2)
- SKP1 (S-phase kinase associated protein 1)
- GJA1 (gap junction protein alpha 1)
- AKAP9 (A-kinase anchoring protein 9)
- CACNA2D1 (calcium voltage-gated channel auxiliary subunit alpha2delta 1)
- IDS (iduronate 2-sulfatase)
- SCN4B (sodium voltage-gated channel beta subunit 4)
- CACNB2 (calcium voltage-gated channel auxiliary subunit beta 2)
- SCN3B (sodium voltage-gated channel beta subunit 3)
- KCNK1 (potassium two pore domain channel subfamily K member 1)
- NOS1AP (nitric oxide synthase 1 adaptor protein)
- KCNE5 (potassium voltage-gated channel subfamily E regulatory subunit 5)
- SCD (stearoyl-CoA desaturase)
- KCNQ1 (potassium voltage-gated channel subfamily Q member 1)
- DSP (desmoplakin)
- HEY2 (hes related family bHLH transcription factor with YRPW motif 2)
- DSG2 (desmoglein 2)
- SCN4A (sodium voltage-gated channel alpha subunit 4)
